GO Molecular Function Annotations 2023
Organism: Homo sapiens
Source: Harmonizome
curated annotations of genes with molecular functions

SLC13A1, SLC13A4 (sodium:sulfate symporter activity; Catalysis of the transfer of a solute or solutes from one side of a membrane to the other according to the reaction: sulfate(out) + Na+(out) = sulfate(in) + Na+(in). (Gene Ontology, GO_0015382))
KDM1A, KDM1B (FAD-dependent H3K4me/H3K4me3 demethylase activity)
IP6K3 (inositol hexakisphosphate 6-kinase activity; Catalysis of the reaction: ATP + 1D-myo-inositol hexakisphosphate = ADP + 6-diphospho-1D-myo-inositol (1,2,3,4,5)pentakisphosphate. (Gene Ontology, GO_0000831))
HMGCL, HMGCLL1 (hydroxymethylglutaryl-CoA lyase activity; Catalysis of the reaction: (S)-3-hydroxy-3-methylglutaryl-CoA = acetoacetate + acetyl-CoA. (Gene Ontology, GO_0004419))
ICMT (protein C-terminal S-isoprenylcysteine carboxyl O-methyltransferase activity; Catalysis of the reaction: S-adenosyl-L-methionine + protein C-terminal S-farnesyl-L-cysteine = S-adenosyl-L-homocysteine + protein C-terminal S-farnesyl-L-cysteine methyl ester. (Gene Ontology, GO_0004671))
GAL (galanin receptor binding; Interacting selectively and non-covalently with a galanin receptor. (Gene Ontology, GO_0031763))
DPYD (pyrimidine nucleobase binding; Interacting selectively and non-covalently with a pyrimidine nucleobase, an organic nitrogenous base with a pyrimidine skeleton. (Gene Ontology, GO_0002061))
AKR7A2 (phenanthrene-9,10-epoxide hydrolase activity; Catalysis of the reaction: phenanthrene-9,10-oxide + H2O = trans-9,10-dihydrodiolphenanthrene. (Gene Ontology, GO_0019119))
IL9 (interleukin-9 receptor binding; Interacting selectively and non-covalently with the interleukin-9 receptor. (Gene Ontology, GO_0005140))
PLA1A (phosphatidylserine 1-acylhydrolase activity; Catalysis of the reaction: phosphatidylserine + H2O = 2-acyl-sn-glycero-3-phosphoserine + fatty acid. (Gene Ontology, GO_0052739))
ITPK1 (inositol tetrakisphosphate 1-kinase activity; Catalysis of the reaction: 1D-myo-inositol 3,4,5,6-tetrakisphosphate + ATP = 1D-myo-inositol 1,3,4,5,6-pentakisphosphate + ADP. (Gene Ontology, GO_0047325))
IFNL1 (interleukin-28 receptor binding; Interacting selectively and non-covalently with the interleukin-28 receptor. (Gene Ontology, GO_0032003))
PLTP (phosphatidylglycerol transfer activity)
SARM1 (NAD+ nucleotidase, cyclic ADP-ribose generating)
CYP2J2 (linoleic acid epoxygenase activity; Catalysis of an NADPH- and oxygen-dependent reaction that converts linoleic acid to a cis-epoxyoctadecenoic acid. (Gene Ontology, GO_0071614))
EXTL2 (alpha-1,4-N-acetylgalactosaminyltransferase activity; Catalysis of the transfer of an N-acetylgalactosaminyl residue from UDP-N-acetyl-galactosamine to an acceptor molecule, forming an alpha-1,4 linkage. (Gene Ontology, GO_0035248))
CERT1, PITPNB, PLTP (sphingolipid transfer activity)
AMHR2 (anti-Mullerian hormone receptor activity; Combining with anti-Mullerian hormone to initiate a change in cell activity. (Gene Ontology, GO_1990272))
PTH (parathyroid hormone receptor binding; Interacting selectively and non-covalently with a parathyroid hormone receptor. (Gene Ontology, GO_0031856))
DLG4, GNAS, VPS35 (D1 dopamine receptor binding; Interacting selectively and non-covalently with a D1 dopamine receptor. (Gene Ontology, GO_0031748))
GLCE (heparosan-N-sulfate-glucuronate 5-epimerase activity; Catalysis of the reaction: heparosan-N-sulfate D-glucuronate = heparosan-N-sulfate L-iduronate. (Gene Ontology, GO_0047464))
CHUK, IKBKB (IkappaB kinase activity; Catalysis of the reaction: ATP + IkappaB protein = ADP + IkappaB phosphoprotein. (Gene Ontology, GO_0008384))
GAL3ST1 (galactosylceramide sulfotransferase activity; Catalysis of the reaction: 3'-phosphoadenosine 5'-phosphosulfate + a galactosylceramide = adenosine 3',5'-bisphosphate + a galactosylceramidesulfate. (Gene Ontology, GO_0001733))
PLD6 (cardiolipin hydrolase activity; Catalysis of the hydrolysis of cardiolipin (1,3-bis(3-phosphatidyl)glycerol) to form phosphatidic acid (PA). (Gene Ontology, GO_0035755))
CCKAR, CCKBR (cholecystokinin receptor activity; Combining with cholecystokinin and transmitting the signal across the membrane by activating an associated G-protein to initiate a change in cell activity. Cholecystokinin can act as a neuropeptide or as a gastrointestinal hormone. (Gene Ontology, GO_0004951))
COASY, DCAKD (dephospho-CoA kinase activity; Catalysis of the reaction: 3'-dephospho-CoA + ATP = ADP + CoA + 2 H(+). (Gene Ontology, GO_0004140))
OLAH (myristoyl-[acyl-carrier-protein] hydrolase activity; Catalysis of the reaction: myristoyl-[acyl-carrier protein] + H2O = [acyl-carrier protein] + myristate. (Gene Ontology, GO_0016295))
GMDS, HSD17B1, ME3 (NADP+ binding)
ECM2, THBS1 (collagen V binding; Interacting selectively and non-covalently with a type V collagen trimer. (Gene Ontology, GO_0070052))
B3GALT6 (galactosylxylosylprotein 3-beta-galactosyltransferase activity; Catalysis of the reaction: 4-beta-D-galactosyl-O-beta-D-xylosylprotein + UDP-galactose = 3-beta-D-galactosyl-4-beta-D-galactosyl-O-beta-D-xylosylprotein + UDP. (Gene Ontology, GO_0047220))
